Phenotype: Abnormal ulnar metaphysis morphology
Species: Homo sapiens
Database: Human Phenotype Ontology gene annotations
Description: Any structural abnormality of the portion of the ulna between the epiphysis and the diaphysis.
Identifier: HP:0004039
Synonyms: Abnormality of ulnar metaphysis
Parent terms: is a Abnormal upper limb metaphysis morphology; is a Abnormal morphology of ulna
Child terms with annotated genes: Ulnar metaphyseal irregularity (2)

Genes with this phenotype in their diseases (8):
- MMP9 (matrix metallopeptidase 9): Metaphyseal anadysplasia (ORPHA:1040, very frequent)
- NDN (necdin, MAGE family member): Prader-Willi syndrome due to imprinting mutation (ORPHA:177910, occasional)
- COL2A1 (collagen type II alpha 1 chain): Dysspondyloenchondromatosis (ORPHA:85198, frequent)
- MMP13 (matrix metallopeptidase 13): Metaphyseal anadysplasia (ORPHA:1040, very frequent)
- SNRPN (small nuclear ribonucleoprotein polypeptide N): Prader-Willi syndrome due to imprinting mutation (ORPHA:177910, occasional)
- MAGEL2 (MAGE family member L2): Prader-Willi syndrome due to imprinting mutation (ORPHA:177910, occasional)
- RECQL4 (RecQ like helicase 4): Rothmund-Thomson syndrome type 2 (ORPHA:221016, occasional)
- ANAPC1 (anaphase promoting complex subunit 1): Rothmund-Thomson syndrome type 1 (ORPHA:221008, very rare)

Further genes annotated to more specific terms (2):
COL10A1 COMP
